Gene set: ATM
Organism: Homo sapiens
Source: Harmonizome dataset InterPro Predicted Protein Domain Annotations
Set type: protein domain
Association: protein-protein domain associations by sequence similarity to domain signatures
Measurement: association by computational motif search
ATM serine/threonine kinase. The protein encoded by this gene belongs to the PI3/PI4-kinase family. This protein is an important cell cycle checkpoint kinase that phosphorylates; thus, it functions as a regulator of a wide variety of downstream proteins, including tumor suppressor proteins p53 and BRCA1, checkpoint kinase CHK2, checkpoint proteins RAD17 and RAD9, and DNA repair protein NBS1. This protein and the closely related kinase ATR are thought to be master controllers of cell cycle checkpoint signaling pathways that are required for cell response to DNA damage and for genome stability. Mutations in this gene are associated with ataxia telangiectasia, an autosomal recessive disorder. [provided by RefSeq, Aug 2010] (NCBI Entrez Gene Database, 472)
Link: https://www.ebi.ac.uk/interpro/entry/IPR015519

Genes (1):
ATM
